GO term: diphosphoinositol pentakisphosphate kinase activity
Species: Sus scrofa
Database: Gene Ontology annotations
Description: Catalysis of the reaction: ATP + diphospho-1D-myo-inositol-pentakisphosphate = ADP + bis(diphospho)-1D-myo-inositol-tetrakisphosphate. The isomeric configurations of the diphospho-1D-myo-inositol-pentakisphosphate (PP-IP5) and bis(diphospho)-1D-myo-inositol-tetrakisphosphate (bis-PP-IP4) are unknown.
Identifier: GO:0000829
Synonyms: inositol heptakisphosphate kinase activity; PP-IP5 kinase activity
Parent terms: is a phosphotransferase activity, phosphate group as acceptor; is a inositol phosphate kinase activity
Child terms with annotated genes: 5-diphosphoinositol pentakisphosphate 1-kinase activity (2)
Aspect: molecular function
Evidence codes: IEA electronic annotation

Genes annotated directly (2):
- PPIP5K1 (diphosphoinositol pentakisphosphate kinase 1): enables, IEA
- PPIP5K2 (diphosphoinositol pentakisphosphate kinase 2): enables, IEA
